Organism: Xenopus laevis
Source: Alliance of Genome Resources disease annotations
Evidence codes: IEA electronic annotation

Associated genes (1):
- sco1.L (synthesis of cytochrome C oxidase 1 L homeolog): implicated via orthology, IEA based on SCO1 (Hsa)

Disease: mitochondrial complex IV deficiency nuclear type 4
A COX deficiency, benign infantile mitochondrial myopathy that has material basis in homozygous or compound heterozygous mutation in the SCO1 gene on chromosome 17p13.1.
Identifier: DOID:0070493
Synonyms: MC4DN4; SCO1-RELATED CONDITION
Parent terms: is a autosomal recessive disease; is a COX deficiency, benign infantile mitochondrial myopathy
